Relations of Homo sapiens ZDHHC5 in MSigDB transcription factor motif sets, through Pathway Commons

ZDHHC5 has its expression controlled by ATF2; ELK1; ESR1; ESRRA; ETS1; ETS2; ETV4; ETV7; GABPA; GABPB1; GABPB2; HLF; LEF1; MAX; MAZ; MEF2A; MYC; NFIL3; NR3C1; PAX4; PCBP1; SP1; YY1; ZBTB14; ZEB1.